Compound: ZIPRASIDONE
Species: Homo sapiens
Database: Probes & Drugs

Targets (66):
- ABCB11 (ATP binding cassette subfamily B member 11): biochemical pActivity 4.75
- ADORA3 (adenosine A3 receptor): biochemical pActivity 5.06
- ADRA1A (adrenoceptor alpha 1A): biochemical pActivity 7.96
- ADRA1B (adrenoceptor alpha 1B): biochemical pActivity 7.96
- ADRA1D (adrenoceptor alpha 1D): biochemical pActivity 7.96
- ADRA2A (adrenoceptor alpha 2A): antagonist; biochemical pActivity 5.78
- ADRA2B (adrenoceptor alpha 2B): antagonist; biochemical pActivity 5.19
- ADRA2C (adrenoceptor alpha 2C): antagonist; biochemical pActivity 6.48
- ADRB1 (adrenoceptor beta 1): biochemical pActivity 5.59
- ADRB2 (adrenoceptor beta 2): biochemical pActivity 5.3
- AR (androgen receptor): biochemical pActivity 5.14
- ARRB1 (arrestin beta 1): biochemical pActivity 6.0
- CACNA1C (calcium voltage-gated channel subunit alpha1 C): biochemical pActivity 5.3
- CCK (cholecystokinin): biochemical pActivity 6.0
- CCKBR (cholecystokinin B receptor): biochemical pActivity 6.0
- CHRM1 (cholinergic receptor muscarinic 1): antagonist; biochemical pActivity 5.29; cellular pActivity 4.8
- CHRM2 (cholinergic receptor muscarinic 2): antagonist; biochemical pActivity 5.18
- CHRM3 (cholinergic receptor muscarinic 3): antagonist; biochemical pActivity 5.89
- CHRM4 (cholinergic receptor muscarinic 4): antagonist; biochemical pActivity 5.8
- CHRM5 (cholinergic receptor muscarinic 5): antagonist; biochemical pActivity 5.8
- CHRNA7 (cholinergic receptor nicotinic alpha 7 subunit): binding agent
- CYSLTR1 (cysteinyl leukotriene receptor 1): biochemical pActivity 6.0
- DRD1 (dopamine receptor D1): antagonist; biochemical pActivity 7.48; cellular pActivity 6.42
- DRD2 (dopamine receptor D2): antagonist; biochemical pActivity 8.55; cellular pActivity 8.86
- DRD3 (dopamine receptor D3): antagonist; biochemical pActivity 8.13; cellular pActivity 8.2
- DRD4 (dopamine receptor D4): antagonist; biochemical pActivity 7.41; cellular pActivity 7.3
- DRD5 (dopamine receptor D5): antagonist
- GABRA1 (gamma-aminobutyric acid type A receptor subunit alpha1): biochemical pActivity 6.0
- GOT1 (glutamic-oxaloacetic transaminase 1): biochemical pActivity 5.27
- H1-0 (H1.0 linker histone): biochemical pActivity 7.82
- HRH1 (histamine receptor H1): antagonist; biochemical pActivity 7.6
- HRH2 (histamine receptor H2): biochemical pActivity 6.22
- HTR1A (5-hydroxytryptamine receptor 1A): agonist, partial agonist; biochemical pActivity 8.4; cellular pActivity 8.7
- HTR1B (5-hydroxytryptamine receptor 1B): agonist, antagonist; biochemical pActivity 8.3
- HTR1D (5-hydroxytryptamine receptor 1D): agonist, antagonist; biochemical pActivity 9.0
- HTR1E (5-hydroxytryptamine receptor 1E): agonist, antagonist; biochemical pActivity 6.4
- HTR2A (5-hydroxytryptamine receptor 2A): antagonist; biochemical pActivity 9.16; cellular pActivity 8.98; drug target
- HTR2B (5-hydroxytryptamine receptor 2B): biochemical pActivity 7.86; cellular pActivity 7.72
- HTR2C (5-hydroxytryptamine receptor 2C): inverse agonist, antagonist; biochemical pActivity 8.46; cellular pActivity 8.4
- HTR3A (5-hydroxytryptamine receptor 3A): biochemical pActivity 5.55
- HTR3B (5-hydroxytryptamine receptor 3B): antagonist; cellular pActivity 6.4
- HTR3C (5-hydroxytryptamine receptor 3C): antagonist; cellular pActivity 6.4
- HTR3D (5-hydroxytryptamine receptor 3D): antagonist; cellular pActivity 6.4
- HTR3E (5-hydroxytryptamine receptor 3E): antagonist; cellular pActivity 6.4
- HTR5A (5-hydroxytryptamine receptor 5A): antagonist
- HTR6 (5-hydroxytryptamine receptor 6): antagonist; biochemical pActivity 7.16; cellular pActivity 7.21
- HTR7 (5-hydroxytryptamine receptor 7): inverse agonist, antagonist; biochemical pActivity 8.4; cellular pActivity 8.3
- KCNH2 (potassium voltage-gated channel subfamily H member 2): biochemical pActivity 6.9; cellular pActivity 6.87
- KDR (kinase insert domain receptor): biochemical pActivity 4.95
- MAPT (microtubule associated protein tau): biochemical pActivity 4.75
- MTOR (mechanistic target of rapamycin kinase): cellular pActivity 4.63
- NTS (neurotensin): biochemical pActivity 6.0
- OPRD1 (opioid receptor delta 1): biochemical pActivity 6.0
- OPRK1 (opioid receptor kappa 1): biochemical pActivity 5.82
- OPRM1 (opioid receptor mu 1): biochemical pActivity 5.3
- PGR (progesterone receptor): biochemical pActivity 4.66
- RORC (RAR related orphan receptor C): biochemical pActivity 5.35
- SCN10A (sodium voltage-gated channel alpha subunit 10): biochemical pActivity 5.58
- SIGMAR1 (sigma receptor chaperone 1): biochemical pActivity 6.96
- SLC18A2 (solute carrier family 18 member A2): biochemical pActivity 8.46
- SLC6A2 (solute carrier family 6 member 2): biochemical pActivity 6.17
- SLC6A3 (solute carrier family 6 member 3): biochemical pActivity 6.18
- SLC6A4 (solute carrier family 6 member 4): inhibitor; biochemical pActivity 6.72; cellular pActivity 7.1
- TAC1 (tachykinin precursor 1): biochemical pActivity 6.0
- TBXA2R (thromboxane A2 receptor): biochemical pActivity 6.0
- TGR: biochemical pActivity 4.5
